microRNA set: Zic1
Species: Mus musculus
Database: miEAA, miRTarBase mature

microRNAs (5):
- mmu-miR-1192
- mmu-miR-181a-5p
- mmu-miR-3065-5p
- mmu-miR-495-3p
- mmu-miR-9-5p
